PMC5665037 F2
Homo sapiens, Enrichr library PFOCR Pathways 2023

Study: PMC5665037
Set type: genes read from a pathway figure of a published paper
Resource: https://pfocr.wikipathways.org/

Genes (12):
- MTOR (mechanistic target of rapamycin kinase)
- KRAS (KRas proto-oncogene, GTPase)
- TGFBR1 (transforming growth factor beta receptor 1)
- PTEN (phosphatase and tensin homolog)
- EGFR (epidermal growth factor receptor)
- CDH1 (cadherin 1)
- ZEB2 (zinc finger E-box binding homeobox 2)
- HNRNPK (heterogeneous nuclear ribonucleoprotein K)
- MDM2 (MDM2 proto-oncogene)
- APC (APC regulator of Wnt signaling pathway)
- ZEB1 (zinc finger E-box binding homeobox 1)
- EGF (epidermal growth factor)
